Organism: Homo sapiens
Source: GenCC gene-disease validity submissions

Genes (2):
- HADHA (hydroxyacyl-CoA dehydrogenase trifunctional multienzyme complex subunit alpha): strong (autosomal recessive, PanelApp Australia)
- HADHB (hydroxyacyl-CoA dehydrogenase trifunctional multienzyme complex subunit beta): strong (autosomal recessive, PanelApp Australia) PMID:28515471 PMID:30682426

Disease: mitochondrial trifunctional protein deficiency 1
Identifier: MONDO:0958181
